ETV1 (ETS variant transcription factor 1) (part 3 of 4)
Homo sapiens, UniBind robust binding sites

Method: ChIP-seq peaks with a well-placed motif match, within 1000 bases of a transcription start site; from most of the collection's experiments

Genes with a site, most supported first, continued:
POLR2C, CCDC102A, ADGRG1, KATNB1, ENSG00000288753, KIFC3, LOC388282, CFAP20, ENSG00000260927, CSNK2A2, CFAP263, RNU6-1110P, GINS3, AC009118.2, GOT2, ENSG00000245768, BEAN1-AS1, TK2, AC010542.4, CKLF, CKLF-CMTM1, CMTM4, CIAO2B, CES2, CBFB,
PHAF1, TRADD, FBXL8, NOL3, E2F4, ELMO3, FBXL9P, TMEM208, FHOD1, PLEKHG4, LRRC36, AC009061.1, AC027682.6, CTCF, LOC100505942, AC027682.4, ACD, PARD6A, ENKD1, C16orf86, GFOD2, THAP11, EDC4, NRN1L, PSMB10,
ENSG00000261884, SLC12A4, MIR6773, AC020978.4, PLA2G15, SLC7A6OS, PRMT7, RNU4-30P, CDH3, CDH3-AS1, CDH1, TANGO6, UTP4, CHTF8, DERPC, SNTB2, VPS4A, CYB5B, DDX19B, ENSG00000260537, DDX19A, DDX19A-DT, AC012184.1, ST3GAL2, FCSK,
ENSG00000260156, ZNF23, ENSG00000247324, ZNF19, AC010547.2, TAT-AS1, MARVELD3, AC009097.2, AP1G1, ATXN1L, ZNF821, IST1, DHODH, ENSG00000289937, DHX38, TXNL4B, ZFHX3-AS1, ENSG00000279757, ZFHX3, PSMD7, PSMD7-DT, GLG1, FA2H, WDR59, BCAR1,
CFDP1, AC009163.7, ENSG00000291051, TMEM231, AC025287.2, GABARAPL2, KARS1, ENSG00000166848, MAF, AC092130.1, ATMIN, ENSG00000260213, C16orf46, ENSG00000245059, GCSH, ENSG00000260643, ENSG00000284512, AC092718.9, GAN, ENSG00000289067, CMIP, ENSG00000261235, MPHOSPH6, ENSG00000261029, ENSG00000288554,
MLYCD, MBTPS1, ENSG00000260018, KCNG4, COTL1, KLHL36, USP10, ZDHHC7, LINC02139, GINS2, RNU1-103P, KLHDC4, ENSG00000260498, BANP, GALNS, TRAPPC2L, CBFA2T3, ENSG00000256982, ACSF3, ZNF778, ZNF778-DT, RPL13, ENSG00000200084, CHMP1A, SPATA33,
CDK10, LINC02166, VPS9D1, ZNF276, SPIRE2, TCF25, TUBB3, AC092143.2, DEF8, DRC4, VPS53, GEMIN4, DBIL5P, ABR, AC144836.1, CRK, INPP5K, PITPNA-AS1, PITPNA, WDR81, RPA1, SMYD4, ENSG00000262445, AC099684.3, RTN4RL1,
DPH1, MIR212, MIR132, TSR1, ENSG00000289388, MNT, PAFAH1B1, RAP1GAP2, RAP1GAP2-AS1, CTNS, SHPK, ENSG00000262304, EMC6, TAX1BP3, P2RX5, P2RX5-TAX1BP3, HASPIN, ATP2A3, ZZEF1, CYB5D2, UBE2G1, MYBBP1A, PLD2, CHRNE, RNF167,
SLC25A11, CAMTA2, ENSG00000262678, AC004771.3, ZFP3, ZFP3-DT, ZNF232, ZNF232-AS1, C1QBP, DHX33, ENSG00000262099, PIMREG, PITPNM3, MED31, C17orf100, ALOX12P2, RNASEK-C17orf49, ENSG00000267047, MIR497, MIR195, SLC16A13, ACADVL, DLG4, ENSG00000262302, CLDN7,
YBX2, EIF5A, TMEM95, TNK1, PLSCR3, NLGN2, TMEM256, ENSG00000262481, TMEM102, CHRNB1, ZBTB4, ENSG00000181222, TNFSF13, AC016876.3, CD68, SHBG, FXR2, WRAP53, TP53, KDM6B, CHD3, CNTROB, TRAPPC1, ENSG00000279174, AC129492.2,
ENSG00000214999, ALOXE3, ENSG00000288993, PER1, VAMP2, ENSG00000263620, BORCS6, ENSG00000279152, AURKB, CTC1, RANGRF, SLC25A35, KRABD2, AC135178.4, RPL26, ENSG00000263809, ENSG00000288750, NDEL1, MFSD6L, USP43, AC118755.2, GAS7, ZNF18, ENSG00000289910, ELAC2,
HS3ST3B1, ENSG00000251537, AC005324.5, TRIM16, TTC19, ZSWIM7, UBB, LRRC75A, ENSG00000260328, ENSG00000225442, RASD1, ENSG00000280198, DRG2, LLGL1, FLII, SHMT1, PRPSAP2, B9D1, MAPK7, ALDH3A1, ULK2, AC015726.2, SPECC1, ENSG00000233098, USP22,
DHRS7B, TMEM11, TMEM11-DT, NATD1, ENSG00000264970, NLK, POLDIP2, VMA12, ENSG00000258924, PIGS, BLTP2, SUPT6H, SDF2, RAB34, TLCD1, AC010761.6, AC010761.4, FAM222B, AC024267.3, MYO18A, ABHD15, TP53I13, ENSG00000290082, AC104564.3, GIT1,
ANKRD13B, AC104564.4, AC023389.1, EFCAB5, GOSR1, ENSG00000290928, CRLF3, ENSG00000264148, ENSG00000266865, LOC107984974, EVI2B, RAB11FIP4, MIR193A, AC003101.2, ENSG00000265574, ENSG00000277511, RHOT1, LNCMB1, ENSG00000265293, ZNF207, MIR632, CDK5R1, AC079336.1, AC079336.4, ENSG00000279781,
MYO1D, MYO1D-DT, CCT6B, ZNF830, RFFL, SLFN5, AC022916.1, ENSG00000289211, SLFN12, SLFN12L, PEX12, AP2B1, GAS2L2, MRM1, LHX1, AATF, MIR4734, AC006449.6, MLLT6, AC006449.2, LOC100287808, PCGF2, PSMB3, PIP4K2B, CWC25,
MIR4727, RPL23, SNORA21, LRRC37A11P, ENSG00000266013, CACNB1, RPL19, ENSG00000265460, CDK12, PPP1R1B, ERBB2, PGAP3, ORMDL3, LRRC3C, AC090844.2, MIR6884, NR1D1, MSL1, WIPF2, LOC105371773, CCR7, ENSG00000264488, KRT10-AS1, KRT36, RNA5SP442,
HAP1, ODAD4, STAT5B, AC099811.5, STAT5A, STAT3, ATP6V0A1, HSD17B1-AS1, COASY, TUBG1, RETREG3, PLEKHH3, WNK4, PTGES3L-AARSD1, RUNDC1, PTGES3L, BRCA1, NBR1, ENSG00000267002, ENSG00000267340, ENSG00000279602, LINC00910, TMEM101, G6PC3, HROB,
TMUB2, ASB16-AS1, ATXN7L3-AS1, UBTF, AC003102.1, GRN, GPATCH8, DBF4B, EFTUD2, DNAAF19, NMT1, DCAKD, HEXIM1, AC142472.1, HEXIM2, ENSG00000224505, FMNL1, ENSG00000267121, GOSR2, ENSG00000261886, ENSG00000262633, MIR5089, ENSG00000291209, RPRML, ENSG00000262879,
ITGB3, ENSG00000259753, AC068234.3, KPNB1, KPNB1-DT, OSBPL7, AC018521.7, SP2, ENSG00000264920, PRR15L, CDK5RAP3, SNX11, HOXB6, HOXB9, PRAC1, PRAC2, ENSG00000273750, ENSG00000277542, MIR3185, AC091179.1, B4GALNT2, AC091180.3, SPOP, FAM117A, KAT7,
AC027801.1, ITGA3, PICART1, XYLT2, MRPL27, EME1, LRRC59, ENSG00000262759, RSAD1, EPN3, ANKRD40, LUC7L3, ANKRD40CL, MIR8059, TOB1, TOB1-AS1, AC005920.4, SPAG9, NME2, MBTD1, UTP18, TOM1L1, HLF, MMD, PCTP,
DGKE, C17orf67, TRIM25, AC015912.3, COIL, AKAP1, AKAP1-DT, MRPS23, VEZF1, ENSG00000280233, SRSF1, ENSG00000266086, ENSG00000279069, SUPT4H1, RAD51C, TEX14, IGBP1C, TRIM37, LOC124904039, PRR11, SKA2, GDPD1, DHX40, VMP1, PTRH2,
AC025048.1, APPBP2, ENSG00000259349, TBX2, ENSG00000267280, AC005746.2, LINC02875, INTS2, AC005828.4, CYB561, TACO1, LIMD2, ENSG00000279369, STRADA, CCDC47, DDX42, SMARCD2, TEX2, GNA13, CEP112, PRKCA, PITPNC1, NOL11, C17orf58, ENSG00000237854,
LOC124904048, ENSG00000291214, AMZ2, AC005332.4, ENSG00000290793, SLC16A6, ARSG, PRKAR1A, ABCA5, ENSG00000228639, LINC01152, SOX9, SOX9-AS1, ENSG00000227036, ENSG00000266501, SLC39A11, SSTR2, ENSG00000264860, COG1, AC097641.2, LINC00469, TTYH2, MGC16275, GPRC5C, RAB37,
NHERF1, ENSG00000266036, MIR3615, NAT9, SLC38A12, CDR2L, MRPL58, ATP5PD, KCTD2, SLC16A5, ARMC7, JPT1, GRB2, ENSG00000265342, MIR3678, LLGL2, AC087749.2, ITGB4, GALK1, H3-3B, UNK, MIR4738, TRIM65, AC087289.2, ACOX1,
TEN1, TEN1-CDK3, EXOC7, SPHK1, CYGB, AC015802.5, ST6GALNAC1, LOC105274304, MXRA7, MFSD11, SRSF2, MGAT5B, SEPTIN9, LOC400622, TNRC6C, SYNGR2, CYTH1, USP36, TIMP2, CANT1, CBX2, CBX8, CBX4, SLC26A11, SGSH,
LOC124904076, TEPSIN, NDUFAF8, ENSG00000185168, RENO1, BAHCC1, ENSG00000279692, MIR4740, FSCN2, NPLOC4, TSPAN10, CCDC137, OXLD1, HGS, ARL16, AC139530.1, ENSG00000262660, MRPL12, MCRIP1, P4HB, PCYT2, SIRT7, MAFG, PYCR1, ASPSCR1,
LRRC45, CENPX, RAC3, GPS1, RFNG, DUS1L, FASN, AC129510.1, CCDC57, SLC16A3, CSNK1D, ENSG00000287737, AC132872.1, LINC01970, NARF, NARF-AS2, FOXK2, THOC1, ENSG00000263884, ENOSF1, YES1, AP000894.4, LPIN2, ENSG00000177337, ENSG00000262001,
LINC00667, ENSG00000264575, AP001496.2, ZBTB14, RAB12, TWSG1, TWSG1-DT, AP001033.3, RAB31, VAPA, NAPG, CHMP1B, MPPE1, AP001269.4, IMPA2, AFG3L2, PSMG2, SPIRE1, CEP76, PTPN2, ENSG00000279962, RNMT, MIMS1, ENSG00000267150, ROCK1,
GREB1L, ABHD3, GATA6, GATA6-AS1, CABLES1, AC011731.1, RIOK3, RMC1, NPC1, ANKRD29, LAMA3, TTC39C, TTC39C-AS1, SS18, AC090206.1, AQP4-AS1, B4GALT6, AC017100.1, TRAPPC8, AC009831.1, RNF125, ENSG00000263917, RNF138, ENSG00000265008, ZNF397,
ZSCAN30, ZNF271P, AC011815.1, ZNF396, GALNT1, MIR3975, RPRD1A, ELP2, SLC39A6, ENSG00000288917, MOCOS, COSMOC, PIK3C3, SLC14A1, ATP5F1A, HAUS1, PIAS2, KATNAL2, HDHD2, IER3IP1, ENSG00000267228, SMAD2, ENSG00000286583, ENSG00000267764, SMAD7,
DYM, LIPG, MBD1, CXXC1, ME2, MEX3C, MBD2, CCDC68, TXNL1, NARS1, ATP8B1-AS1, ATP8B1, NEDD4L, MALT1, MALT1-AS1, PMAIP1, RELCH, PIGN, ZCCHC2, PHLPP1, BCL2, TMX3, CCDC102B, ENSG00000264845, RTTN,
LOC105372180, SOCS6, LINC01910, NETO1, ENSG00000263958, CYB5A, CNDP2, TSHZ1, AC103808.3, MBP, NFATC1, HSBP1L1, TXNL4A, RBFA, AC090360.1, PLPP2, MIER2, MADCAM1, ENSG00000266933, CDC34, POLRMT, RNF126, AC004156.1, R3HDM4, TMEM259,
RNU6-2, ABCA7, GPX4, CBARP, ENSG00000267778, ATP5F1D, ENSG00000288704, CIRBP-AS1, FAM174C, NDUFS7, DAZAP1, RPS15, REEP6, PLK5, AC027307.1, ADAMTSL5, UQCR11, ENSG00000267059, TCF3, REXO1, KLF16, AC012615.1, ABHD17A, ADAT3, SCAMP4,
CSNK1G2, MKNK2, IZUMO4, MOB3A, AP3D1, PLEKHJ1, SF3A2, TIMM13, LMNB2, LINC01775, SLC39A3, ENSG00000267001, SGTA, THOP1, ZNF555, ENSG00000288906, TLE6, GNA15-DT, NCLN, NFIC, SMIM44, HMG20B, TBXA2R, CACTIN-AS1, TJP3,
APBA3, MRPL54, DAPK3, EEF2, PIAS4, ZBTB7A, EBI3, YJU2, ENSG00000280247, STAP2, AC104521.1, TIPE1, ENSG00000290068, TICAM1, PLIN3, UHRF1, LOC105372253, PTPRS, ENSG00000233270, RPL36, HSD11B1L, MICOS13, DUS3L, FUT3, VMAC,
ENSG00000267314, CLPP, AC011491.3, GTF2F1, ENSG00000214347, MIR6790, SLC25A23, CRB3, TNFSF9, SH2D3A, ARHGEF18, ENSG00000267852, PNPLA6, XAB2, PET100, ENSG00000268400, STXBP2, AC008763.1, PRR36, MAP2K7, AC010336.1, SNAPC2, ELAVL1, ENSG00000289255, CERS4,
RAB11B, MIR4999, RAB11B-AS1, ZNF414, NFILZ, ZNF317, ZNF699, ZNF266, ENSG00000287275, ENSG00000196605, LOC124900430, RPL10P15, PPAN, PPAN-P2RY11, MIR4322, S1PR2, ICAM3, PDE4A, KEAP1, KRI1, AP1M2, SLC44A2, ILF3, ILF3-DT, DNM2,
MIR638, YIPF2, TIMM29, LDLR, KANK2, ENSG00000267174, RAB3D, SWSAP1, AC024575.1, RGL3, ZNF653, ENSG00000267477, ELOF1, ZNF833P, ZNF823, ZNF441, ZNF440, ZNF439, ZNF763, ZNF433-AS1, ENSG00000286098, ENSG00000213297, ZNF625, ZNF136, ZNF44,
ENSG00000196826, ZNF564, ENSG00000230310, FBXW9, TNPO2, RNASEH2A, RTBDN, SYCE2, FARSA, RAD23A, AC011446.3, ENSG00000267598, YJU2B, C19orf53, AC008686.1, MIR27A, MIR23A, MIR24-2, MIR181D, MIR181C, BRME1, CC2D1A, MISP3, ENSG00000141858, ASF1B,
DDX39A, PKN1, ADGRE3, ZNF333, ADGRE2, BRD4, LOC124904643, AC005785.1, AKAP8, WIZ, ENSG00000225067, CYP4F11, TPM4, RAB8A, HSH2D, FAM32A, KLF2, SLC35E1, LOC105372295, MED26, ENSG00000141979, TMEM38A, SMIM7, ENSG00000268790, CPAMD8,
MYO9B, HAUS8, OCEL1, NR2F6, BABAM1, ENSG00000269307, MRPL34, AC010463.3, DDA1, GTPBP3, MVB12A, AC010319.3, SLC27A1, ENSG00000279300, MAP1S, MAST3, PIK3R2, ENSG00000268173, ENSG00000269145, LSM4, PGPEP1, SSBP4, UPF1, GDF1, CERS1,
COPE, DDX49, SUGP2, ARMC6, ENSG00000064489, RFXANK, ENSG00000213999, BORCS8, SUGP1, MAU2, GATAD2A, LPAR2, ENSG00000266904, ZNF56P, ZNF506, ENSG00000267581, ZNF253, ZNF93, ZNF682, ZNF708, ZNF493, ZNF43, ZNF724, ENSG00000269837, ZNF681,
ZNF254, AC092279.1, ENSG00000290593, ENSG00000267768, ENSG00000267623, AC010511.1, AC020905.1, UQCRFS1, UQCRFS1-DT, POP4, PLEKHF1, URI1, ZNF536, AC005597.1, ZNF507, CEP89, FAAP24, RHPN2, GPATCH1, LRP3, CHST8, ENSG00000277013, ENSG00000289539, UBA2, LOC124904695,
ZNF302, SCGB2B2, ENSG00000279329, ZNF181, AC020910.5, ZNF599, LINC02965, ZNF792, GRAMD1A, ENSG00000269303, SCN1B, HPN, LSR, ENSG00000289845, AC002511.1, ENSG00000288731, ENSG00000289246, FFAR2, GAPDHS, TMEM147, TMEM147-AS1, KMT2B, NFKBID, SDHAF1, ALKBH6,
ENSG00000248101, LOC101927572, ENSG00000280023, TBCB, POLR2I, CAPNS1, LINC00665, ZFP14, ZNF529, ZNF529-AS1, ZNF461, ZNF567, ENSG00000225975, ZNF790-AS1, ZNF790, ZNF345, ENSG00000291239, ZNF829, ZNF568, ZNF585B, ZNF875, ZNF570, ZNF569, ZFP30, SIPA1L3,
WDR87, SPINT2, CATSPERG, AC005625.1, PSMD8, SPRED3, TSLIG3C, ENSG00000267375, CAPN12, ECH1, HNRNPL, RINL, PAK4, ENSG00000268510, PAF1, MED29, RPS16, SUPT5H, DYRK1B, FBL, ZNF546, ZNF780B, ZNF780A, AC005614.1, ENSG00000269749,
PLD3, C19orf47, SERTAD3, SHKBP1, ITPKC, ACTMAP, SNRPA, MIA, RAB4B, ENSG00000171570, EGLN2, CCDC97, LOC105372401, EXOSC5, BCKDHA, DMAC2, RPS19, ERFL, ZNF574, ENSG00000289115, DEDD2, ZNF526, GSK3A, ENSG00000279539, ENSG00000213904,
PHLDB3, XRCC1, PINLYP, L34079.3, SMG9, ZNF283, AC006213.2, ENSG00000267191, ZNF221, ZNF155, ZNF230, ZNF230-DT, ZNF222, ENSG00000267022, ENSG00000267144, ZNF284, ZNF224, ZNF234, ENSG00000289428, ZNF227, ZNF233, ZNF235, ENSG00000267173, ZNF285, ENSG00000267188,
ZNF229, ZNF180, CEACAM22P, PVR, CEACAM16-AS1, CBLC, NECTIN2, TOMM40, ENSG00000267282, CLASRP, GEMIN7, PPP1R37, ENSG00000267348, PPP1R13L, POLR1G, RTN2, OPA3, EML2, MIR330, EML2-AS1, GIPR, QPCTL, SNRPD2, ENSG00000279407, FBXO46,
SIX5, ENSG00000267395, DMWD, SYMPK, IRF2BP1, CCDC61, LOC93429, PPP5C, SLC1A5, AC008622.2, AP2S1, ARHGAP35, TMEM160, SAE1, MIR3190, MIR3191, INAFM1, KPTN, ENSG00000268061, ENSG00000278999, NOP53, SELENOW, PLA2G4C-AS1, LIG1, ZSWIM9,
CARD8, CARD8-AS1, ZNF114, ENSG00000268186, KDELR1, GRWD1, LMTK3, SPHK2, RPL18, DBP, SEC1P, FUT1, BCAT2, BAX, GYS1, RUVBL2, SNRNP70, PPFIA3, C19orf73, TRPM4, KASH5, LOC101928295, PIH1D1, BCL2L12, IRF3,
PRMT1, AP2A1, AKT1S1, TBC1D17, LOC124904802, VRK3, ZNF473, KCNC3, JOSD2, AC010325.2, C19orf48P, KLKP1, VSIG10L, ZNF175, ENSG00000289967, ENSG00000269388, LINC01530, FPR3, ZNF613, ZNF841, ZNF616, PPP2R1A, ZNF836, ENSG00000267827, AC010320.1,
ZNF766, ZNF480, AC010320.3, ZNF610, ZNF880, ZNF528, ZNF528-AS1, ZNF701, ZNF83, LOC122539214, ZNF611, ZNF888, ENSG00000269646, ZNF321P, ZNF816, ZNF816-ZNF321P, ZNF702P, ZNF160, ZNF415, ZNF347, ENSG00000291131, ZNF677, LENG1, LENG8, LENG8-AS1,
RDH13, PPP6R1, HSPBP1, RPL28, UBE2S, NAT14, ZNF579, LINC01864, ZSCAN5A, ZSCAN5A-AS1, ZNF582, ZNF582-DT, ZFP28, ZFP28-DT, ZNF264, ZNF543, ZNF547, TRAPPC2B, ENSG00000268133, ZNF548, ENSG00000269533, ZNF419, ENSG00000268107, ZNF773, ZNF550,
ZNF416, ZNF530, ZNF551, ENSG00000269026, ZNF671, ZNF586, ZNF606, ZNF606-AS1, ZNF544, ENSG00000283515, ZSCAN22, LOC105372480, ZNF584, ENSG00000232098, ZNF132, ENSG00000269473, ZNF324B, ZNF324, SLC27A5, UBE2M, MZF1, RPL23AP79, FAM110C, SH3YL1, ACP1,
LOC105373352, PXDN, EIPR1, ENSG00000289136, RSAD2, CMPK2, ENSG00000290050, ENSG00000242136, ASAP2, ITGB1BP1, CPSF3, IAH1, GRHL1, LOC105373422, KLF11, HPCAL1, LOC101929691, ODC1, ENSG00000257135, NOL10, RN7SL832P, SLC66A3, E2F6, MIR4429, TRIB2,
AC009486.1, AC009486.2, DDX1, MYCNUT, GACAT3, AC010745.4, KCNS3, RDH14, LINC01376, MIR4757, WDR35, WDR35-DT, MATN3, LAPTM4A, ENSG00000223734, HS1BP3, KLHL29, ATAD2B, UBXN2A, WDCP, FKBP1B, TP53I3, ITSN2, NCOA1, CENPO,
PTRHD1, ADCY3, EFR3B, POMC, DTNB, ASXL2, RAB10, HADHA, HADHB, SELENOI, ADGRF3, CIMIP2C, SLC35F6, CENPA, AGBL5, SLC5A6, ATRAID, EIF2B4, SNX17, ZNF513, PPM1G, NRBP1, KRTCAP3, ZNF512, ENSG00000259080,
CCDC121, GPN1, BABAM2, RBKS, FOSL2, LOC100505774, PPP1CB, WDR43, CAPN13, EHD3, MEMO1, SLC30A6, SLC30A6-DT, YIPF4, TTC27, LTBP1, FEZ2, VIT, STRN, HEATR5B, GPATCH11, EIF2AK2, ARL14EPP1, NDUFAF7, CEBPZ,
PRKD3, PRKD3-DT, RMDN2, CYP1B1, CYP1B1-AS1, AC009229.2, RNU6-951P, ENSG00000213594, SRSF7, GEMIN6, SOS1, MAP4K3, MAP4K3-DT, THUMPD2, AC013480.1, PKDCC, EML4, EML4-AS1, COX7A2L, Metazoa_SRP, LINC01819, ZFP36L2, LINC01126, DYNC2LI1, SRBD1,
CRIPT, PIGF, SOCS5, ENSG00000222005, TTC7A, MCFD2, CALM2, EPCAM, MSH6, FBXO11, LOC100506235, PPP1R21, ENSG00000272663, PSME4, RTN4, PRORSD1P, CCDC88A, CFAP36, PPP4R3B-DT, PPP4R3B, PNPT1, LOC100129434, VRK2, AC068193.1, RPL21P33,
SANBR, ENSG00000212978, DEMA1, XPO1, LOC107985767, ENSG00000289855, CCT4, B3GNT2, TMEM17, VPS54, AFTPH, ENSG00000260101, LINC02579, SERTAD2, ENSG00000288986, SLC1A4, RAB1A, RN7SL635P, ETAA1, LINC01829, LINC01812, C1D, PPP3R1, PPP3R1-AS1, AC017083.1,
ANTXR1, GFPT1, NFU1, AAK1, GMCL1, SNRNP27, MXD1, LINC01816, TIMCC, AC022201.2, NAGK, AC007881.3, MCEE, MPHOSPH10, ZNF638, ENSG00000289615, SPR, SFXN5, CCT7, FBXO41, EGR4, ALMS1, ENSG00000285068, STAMBP, DGUOK-AS1,
TET3, AC073046.1, MOB1A, MTHFD2, WDR54, ENSG00000159239, C2orf81, WBP1, MOGS, AC005041.5, TTC31, CCDC142, LBX2, LBX2-AS1, PCGF1, SEMA4F, LOC102724497, POLE4, TACR1-AS1, EVA1A, MRPL19, GCFC2, AC005034.6, DNAH6, TMSB10,
KCMF1, ENSG00000290085, TGOLN2, ENSG00000290110, RETSAT, ELMOD3, SH2D6, AC062037.3, MAT2A, PARTICL, VAMP8, RNF181, ENSG00000288858, ATOH8, ST3GAL5, ENSG00000232504, IMMT, AC009309.1, KDM3A, CHMP3-AS1, KRCC1, EIF2AK3, EIF2AK3-DT, RPIA, ZNF514,
ZNF2, ENSG00000289685, ZNF892, ENSG00000289370, LINC03052, ENSG00000291126, TRIM51JP, STARD7, ENSG00000204685, TMEM127, CIAO1, ARID5A, CNNM3, ENSG00000289135, ANKRD39, SEMA4C, ACTR1B, LOC124900516, LINC02611, TSGA10, AC079447.1, C2orf15, LIPT1, ENSG00000273155, MITD1,
MRPL30, TXNDC9, EIF5B, REV1, CHST10, NMS, PDCL3, RPL31, AC016738.1, TBC1D8, TBC1D8-AS1, CNOT11, CREG2, MAP4K4, IL18R1, SLC67A2, TMEM182, LINC01159, TGFBRAP1, NCK2, AC018878.1, UXS1, SULT1C3, GCC2, GCC2-AS1,
SH3RF3, ENSG00000259863, MALL, MTLN, AC114776.1, ACOXL, ACOXL-AS1, BCL2L11, ANAPC1, MERTK, TMEM87B, AC093675.1, ZC3H6, TTL, POLR1B, AC012442.1, ENSG00000287165, WASH2P, DDX18, CCDC93, ENSG00000279227, ENSG00000226856, STEAP3, DBI, C2orf76,
PTPN4, INHBB, TFCP2L1, RNU4ATAC, ENSG00000265451, NIFK, BIN1, ERCC3, AC068282.1, IWS1, SFT2D3, POLR2D, SAP130, RPL21P34, LINC02572, ENSG00000286957, ENSG00000291116, RAB6C, RAB6C-AS1, VMA22, IMP4, PTPN18, ARHGEF4, ARHGEF4-AS1, FAM168B,
PLEKHB2, MGAT5, CCNT2, ENSG00000224043, UBXN4, MCM6, SPOPL, ENSG00000228043, ENSG00000232606, ENSG00000287115, ACVR2A, ORC4, MBD5, EPC2, KIF5C, ENSG00000228236, LYPD6, MMADHC, MMADHC-DT, RND3, AC104777.1, NMI, RIF1, ARL6IP6, PRPF40A,
GPD2, UPP2, ACVR1, MARCHF7, AC009961.1, TANK, ENSG00000224467, DPP4, ENSG00000230918, AC008063.2, IFIH1, GCA, GRB14, COBLL1, AC019197.1, TTC21B, B3GALT1, AC073050.1, STK39, FASTKD1, PPIG, PHOSPHO2, CFAP210, ENSG00000213160, SSB,
METTL5, UBR3, ERICH2, ENSG00000234350, GAD1, AC007405.2, GORASP2, TLK1, DCAF17, METTL8, CYBRD1, DYNC1I2, HAT1, DLX1, ENSG00000288958, DLX2, DLX2-DT, ITGA6, AC078883.2, PDK1, ENSG00000225205, RAPGEF4, MAP3K20, SP3, ENSG00000289296,
OLA1, ENSG00000280414, CIRSR, SCRN3, GPR155, ENSG00000226853, ATF2, MIR933, AC096649.1, MTX2, HNRNPA3, AC079305.3, MIR4444-1, AC079305.1, IFT70B, IFT70A, PDE11A, ENSG00000227241, PRKRA, PJVK, PLEKHA3, ENSG00000237298, SESTD1, ZC3H15, ITGAV,
FAM171B, GULP1, WDR75, ENSG00000288866, ANKAR, PMS1, ORMDL1, ENSG00000204253, HIBCH, MFSD6, NEMP2, NEMP2-DT, NAB1, STAT4-AS1, MYO1B, MYO1B-AS1, TMEFF2, SLC39A10, DNAH7, CCDC150, ENSG00000282836, GTF3C3, PGAP1, ANKRD44, ENSG00000225979,
SF3B1, COQ10B, MARS2, PLCL1, TYW5, MAIP1, SPATS2L, KCTD18, CLK1, ORC2, ENSG00000183308, NDUFB3, HYCC2, STRADB, TRAK2, ALS2, FZD7, AC069148.1, SUMO1, ICA1L, CARF, WDR12, CYP20A1, ENSG00000289294, AC080075.1,
RAPH1, ENSG00000227946, ZDBF2, CREB1, ENSG00000223725, CCNYL1, FZD5, PLEKHM3, MAP2, UNC80, RPE, ACADL, LANCL1, BARD1, SNHG31, ATIC, MREG, LINC01963, SMARCAL1, ENSG00000235042, RPL37A, RPL37A-DT, ENSG00000233143, TNS1, AAMP,
PNKD, CATIP-AS1, ENSG00000288819, CTDSP1, AC021016.3, USP37, CNOT9, BCS1L, ZNF142, RNF25, STK36, MIR375, CFAP65-AS1, CNPPD1, ENSG00000290093, RETREG2, ANKZF1, ATG9A, TUBA4A, TUBA4B, DNAJB2, MIR153-1, DNPEP, DNPEP-AS1, OBSL1,
SLC4A3, ACSL3, AP1S3, MRPL44, CUL3, RHBDD1, ENSG00000290086, MFF, MFF-DT, AGFG1, MIR5703, SP110, SP140L, SP100, ITM2C, ENSG00000230385, AC009407.1, MIR4777, AC017104.1, NUCLEOLIN, PTMA, COPS7B, DIS3L2, ENSG00000204121, AC068134.2,
EIF4E2, TIGD1, MIR5001, ENSG00000237126, GIGYF2, MSL3P1, TRPM8, SH3BP4, AGAP1, AGAP1-IT1, COPS8, COPS8-DT, MLPH, ENSG00000289261, MIR6811, RAB17, RAB17-DT, LRRFIP1, RAMP1, UBE2F, UBE2F-SCLY, SCLY, ILKAP, HES6, PER2,
ENSG00000283635, NDUFA10, COPS9, GPC1, ANKMY1, DUSP28, RNPEPL1, CAPN10, CAPN10-DT, GPR35, PPP1R7, PASK, ANO7, HDLBP, SEPTIN2, STK25, ENSG00000289555, THAP4, ATG4B, DTYMK, ING5, D2HGDH, AC114730.1, ENSG00000224160, NRSN2,
NRSN2-AS1, CSNK2A1, SLC52A3, FAM110A, TMEM74B, SDCBP2, SDCBP2-AS1, SIRPA, AL117335.1, ENSG00000226644, ENSG00000286022, AL121899.4, ZNF343, ENSG00000256566, NOP56, MIR1292, IDH3B, ENSG00000228293, ENSG00000241690, C20orf141, PCED1A, VPS16, MRPS26, DDRGK1, SLC4A11,
AL109976.1, DNAAF9, ADISSP, CDC25B, CENPB, LINC01730, ENSG00000274949, MAVS, RPL21P2, SMOX, AL133396.2, CDS2, PCNA, GPCPD1, SHLD1, TRMT6, MCM8, ENSG00000286235, CRLS1, MCM8-AS1, FERMT1, TMX4, ENSG00000229766, ENSG00000182621, PLCB4,
ANKEF1, MKKS, SLX4IP, AL050403.2, JAG1, TASP1, ESF1, NDUFAF5, OTOR, RRBP1, OVOL2, AL160411.1, KAT14, PET117, SEC23B, SMIM26, ENSG00000284776, DTD1, LINC00652, LCDR, RIN2, AL121761.1, NAA20, CFAP61, CRNKL1,
KIZ, XRN2, AL117332.1, NKX2-2, ENSG00000289590, ENSG00000289431, GZF1, APMAP, AL035661.2, ENTPD6, PYGB, ABHD12, GINS1, NINL, NANP, ZNF337-AS1, ZNF337, ENSG00000226465, LINC00028, HM13, MCTS2, ID1, ENSG00000289875, MIR3193, TM9SF4,
KIF3B, ENSG00000287850, ASXL1, NOL4L, LOC101929698, MAPRE1, CDK5RAP1, ENSG00000288878, CBFA2T2, NECAB3, AL121906.1, ZNF341, LOC124904890, MIR4755, ACSS2, TRPC4AP, MMP24OS, ENSG00000261582, UQCC1, ERGIC3, SPAG4, CPNE1, RBM12, ROMO1, NFS1,
RBM39, AL035420.3, EPB41L1, RAB5IF, RBL1, AL136172.1, MROH8, RPN2, AL034422.1, SRC, CTNNBL1, SNHG11, SNORA60, SNORA71E, RALGAPB, RPS3P2, SACK1D, MAFB, LPIN3, CHD6, IFT52, Z98752.4, SERINC3, PKIG, PABPC1L,
TOMM34, AL021578.1, DBNDD2, PIGT, TNNC2, SNX21, PCIF1, AL162458.1, CDH22, ELMO2, SLC2A10, EYA2, LOC100131496, ZMYND8, ENSG00000289895, AL357558.3, PREX1, STAU1, ZNFX1, ZFAS1, SNORD12C, ENSG00000274760, ENSG00000277830, B4GALT5, PEDS1-UBE2V1,
PEDS1, CEBPB, CEBPB-AS1, LINC01270, PTPN1, AL133230.1, PARD6B, ADNP-AS1, DPM1, MOCS3, KCNG1, NFATC2, ZNF217, MIMS2, RTF2, TFAP2C, AL035541.1, PMEPA1, NKILA, RAB22A, ENSG00000291067, ENSG00000215440, GNAS, NELFCD, ENSG00000285091,
CTSZ, ATP5F1E, ENSG00000289837, PRELID3B, PPP1R3D, FAM217B, CDH26, ENSG00000130703, RPS21, RPS21-DT, RPL7P3, ENSG00000273812, ENSG00000289634, SLCO4A1, AL357033.1, AL357033.3, OGFR, COL9A3, DIDO1, GID8, AL096828.6, YTHDF1, NKAIN4, ARFGAP1, PTK6,
HELZ2, GMEB2, MHENCR, RTEL1-TNFRSF6B, RTEL1, ARFRP1, ZGPAT, ENSG00000273154, SLC2A4RG, DNAJC5, UCKL1, SAMD10, PRPF6, SOX18, OPRL1, RGS19, NRIP1, USP25, CXADR, C21orf91, NCAM2, MIR155, MRPL39, APP, AP001596.1,
LTN1, RWDD2B, USP16, AF129075.2, CCT8, GRIK1-AS3, SOD1, ENSG00000234509, SCAF4, URB1, ENSG00000256073, EVA1C, SYNJ1, PAXBP1-AS1, OLIG1, AP000282.1, IFNAR2, IFNAR2-IL10RB, ENSG00000223799, IL10RB, IFNAR1, ENSG00000289238, IFNGR2, GART, SON,
ENSG00000237945, LOC124905013, ENSG00000288711, LINC01426, ENSG00000159216, SETD4, ENSG00000236677, CBR1, ENSG00000289001, CBR3, CBR3-AS1, MORC3, AP000692.2, SIM2, AP000697.1, TTC3, PIGP, AP001432.1, DYRK1A, AP001437.1, AP001437.2, LINC00114, ETS2, PSMG1, AF129408.1,
HMGN1, BACE2, MIR3197, ENSG00000184012, AP006748.1, PCSEAT, RIPK4, ENSG00000289513, PRDM15, C2CD2, ZBTB21, ZNF295-AS1, TFF2, SLC37A1, PDE9A, WDR4, NDUFV3, PDXK, CSTB, RRP1, AGPAT3, PFKL, CFAP410, AP001062.2, ENSG00000230061,
UBE2G2, ENSG00000236519, PTTG1IP, ENSG00000289009, ITGB2, SLX9, LINC01547, ADARB1, SSR4P1, POFUT2, ENSG00000223768, COL18A1, SLC19A1, ENSG00000288885, LOC101928796, DIP2A, ENSG00000289421, IL17RA, HDHD5, HDHD5-AS1, BID, USP18, SLC25A1, UFD1, CDC45,
ENSG00000281548, SEPTIN5, SEPT5-GP1BB, TBX1, GNB1L, ENSG00000289960, TXNRD2, COMT, MIR4761, ARVCF, TANGO2, TRMT2A, RANBP1, ZDHHC8, LINC00896, ZNF74, ENSG00000215493, KLHL22, MED15, TMEM191A, CRKL, LINC01637, LZTR1, AC002470.1, P2RX6,
ENSG00000284130, UBE2L3, SDF2L1, LOC107985532, MIR301B, MIR130B, PPIL2, YPEL1, MAPK1, PRAME, PRAME-AS, IGLV3-21, RSPH14, RAB36, BCR, GUSBP11, ENSG00000290440, ZNF70, ADORA2A, SGSM1, KIAA1671, LRP5L, TFIP11, TFIP11-DT, ENSG00000289489,
PITPNB, TTC28-AS1, ENSG00000277460, MIR3199-2, HSCB, CHEK2, XBP1, Z93930.2, RHBDD3, EWSR1, GAS2L1, AP1B1, ENSG00000290778, AC000035.1, THOC5, NIPSNAP1, NF2, ZMAT5, UQCR10, TBC1D10A, SF3A1, CCDC157, RNU6-564P, AC004832.4, MTFP1,
MORC2-AS1, MORC2, TUG1, SMTN, AC005005.3, SELENOM, PLA2G3, LIMK2, EIF4ENIF1, AL096701.4, SFI1, PISD, DEPDC5, YWHAH, YWHAH-AS1, SLC5A1, RFPL2, FBXO7, LARGE1, ISX, HMGXB4, TOM1, AL008635.1, HMOX1, MCM5,
APOL3, ENSG00000288778, APOL2, MYH9, MYH9-DT, TXN2, CARD10, CDC42EP1, SH3BP1, ENSG00000285304, ENSG00000100101, NOL12, TRIOBP, H1-0, GCAT, ANKRD54, EIF3L, MICALL1, MIR6820, POLR2F-AS1, PICK1, PLA2G6, MAFF, DMC1, CBY1,
FAM227A, JOSD1, SUN2, DNAL4, NPTXR, LOC107985563, CBX7, PDGFB, AL031590.1, RPL3, SNORD43, MIEF1, GRAP2, SACK1F, TNRC6B, ENSG00000261202, ADSL, ENSG00000284431, ENSG00000229999, MRTFA, ST13, XPNPEP3, RANGAP1, ZC3H7B, TEF,
ACO2, TOB2, ENSG00000289841, PHF5A, SNU13, C22orf46P, CCDC134, SREBF2, ENSG00000184068, SHISA8, TCF20, ENSG00000182057, POLDIP3, Z93241.1, RNU12, CYB5R3, ARFGAP3, BIK, MCAT, TSPO, TTLL12, EFCAB6, EFCAB6-DT, SAMM50, ARHGAP8,
PHF21B, NUP50, NUP50-DT, AL008718.2, SIRAL2, FBLN1, ATXN10, WNT7B, LOC124905134, ENSG00000231711, ENSG00000182257, AL121672.3, ENSG00000241990, PPARA, CDPF1, ENSG00000289858, TRMU, TBC1D22A, TRCR1, ENSG00000226954, ZBED4, BX539320.1, PIM3, TRABD, SELENOO,
TRABD-AS1, TUBGCP6, ENSG00000288871, HDAC10, MAPK12, MAPK11, ADM2, NCAPH2, LMF2, SCO2, TYMP, SYCE3, CHKB, CHKB-DT, ARSA, ENSG00000289244, RABL2B, RPL23AP82, CNTN4, ENSG00000288831, TRNT1, CRBN, BHLHE40, ARL8B, EDEM1,
AC026202.2, AC026202.3, SRGAP3, MTMR14, CPNE9, TTLL3, CRELD1, EMC3, ENSG00000291224, AC022007.1, FANCD2, ENSG00000291078, VHL, SEC13, LOC102723663, ATG7, MKRN2OS, MKRN2, TMEM40, NUP210, CHCHD4, TMEM43, SH3BP5, EAF1, METTL6,
ANKRD28, AC090945.1, DPH3, OXNAD1, SATB1, RAB5A, EFHB, SGO1, ENSG00000231304, UBE2E2, C11orf98P3, UBE2E1, ENSG00000223791, RPL15, NKIRAS1, NR1D2, THRB, ENSG00000228791, ENSG00000265028, ENSG00000272554, RARB, NGLY1, EOMES, CMC1, AZI2,
ZCWPW2, ENSG00000283563, LINC01985, TGFBR2, OSBPL10, ZNF860, LOC124900559, CMTM8, AC097639.1, CMTM6, DYNC1LI1, GLB1, TMPPE, CRTAP, UBP1, PDCD6IP, PDCD6IP-DT, ARPP21, LRRFIP2, ENSG00000290046, GOLGA4, GOLGA4-AS1, VILL, ACAA1, MYD88,
ACVR2B, ACVR2B-AS1, EXOG, WDR48, SCN11A, SLC25A38, AC104850.2, EIF1B, ENTPD3-AS1, ZNF619, ZNF620, ZNF621, AC099541.1, VIPR1, SS18L2, SEC22C, NKTR, ZBTB47, ENSG00000230084, HHATL, HIGD1A, ENSG00000280571, ZKSCAN7, ZNF35, ZNF501,
CDCP1, LIMD1, LZTFL1, AC099782.2, FYCO1, ENSG00000288717, LRRC2, ALS2CL, NBEAL2, CCDC12, SETD2, ENSG00000227398, PTPN23, PTPN23-DT, SCAP, ELP6, SMARCC1, DHX30, VPS26BP1, ZNF589, NME6, ENSG00000289043, CCDC51, TMA7, TREX1,
SHISA5, PFKFB4, UCN2, SLC26A6, ENSG00000228350, IP6K2, PRKAR2A, PRKAR2A-AS1, MIR425, QARS1, CCDC71, C3orf62, NICN1, ENSG00000283189, BSN, BSN-DT, RNF123, MST1, MST1R, AC105935.1, MON1A, SEMA3F-AS1, SEMA3B, IFRD2, HYAL3,
NAA80, NPRL2, CYB561D2, ENSG00000272104, TMEM115, CISH, MANF, ENSG00000288988, DCAF1, RAD54L2, TEX264, LOC124906237, PARP3, RRP9, PCBP4, ABHD14A-ACY1, ABHD14A, ENSG00000285685, TWF2-DT, TWF2, PPM1M, UQCC5, GNL3, PBRM1, GLT8D1,
SPCS1, STIMATE, STIMATE-MUSTN1, SFMBT1, ENSG00000280417, RFT1, PRKCD, DCP1A, CACNA1D, ACTR8, WNT5A, WNT5A-AS1, ARHGEF3, AC097358.2, IL17RD, APPL1, HESX1, ENSG00000174840, AC092418.2, SLMAP, DNASE1L3, RPP14, HTD2, PDHB, KCTD6
